negative regulation of nucleotide-binding oligomerization domain containing 1 signaling pathway
Gallus gallus, Gene Ontology annotations

Any process that stops, prevents, or reduces the frequency, rate, or extent of the nucleotide-binding oligomerization domain containing 1 (NOD1) pathway.

Identifier: GO:0070429
Synonyms: negative regulation of NOD1 signaling pathway; negative regulation of nucleotide-binding oligomerization domain containing 1 signalling pathway
Parent terms: is a negative regulation of nucleotide-binding domain, leucine rich repeat containing receptor signaling pathway; is a regulation of nucleotide-binding oligomerization domain containing 1 signaling pathway
Regulates: negatively regulates nucleotide-binding oligomerization domain containing 1 signaling pathway
Aspect: biological process
Evidence codes: IEA electronic annotation

Genes annotated directly (1):
- TNFAIP3 (TNF alpha induced protein 3): involved in, IEA
